Compound: TPKI-61
Species: Homo sapiens
Database: Probes & Drugs

Targets (4):
- ERBB2 (erb-b2 receptor tyrosine kinase 2): cellular pActivity 7.89
- EGFR (epidermal growth factor receptor): cellular pActivity 8.11
- ERBB4 (erb-b2 receptor tyrosine kinase 4): cellular pActivity 8.11
- ERBB3 (erb-b2 receptor tyrosine kinase 3): cellular pActivity 8.11
